microRNA set: GRHL3
Species: Homo sapiens
Database: miEAA, miRTarBase mature

microRNAs (1):
hsa-miR-335-5p
